GO term: 2-isopropylmalate synthase activity
Species: Candida albicans SC5314
Database: Gene Ontology annotations
Description: Catalysis of the reaction: 3-methyl-2-oxobutanoate + acetyl-CoA + H2O = (2S)-2-isopropylmalate + CoA + H+.
Identifier: GO:0003852
Parent terms: is a acyltransferase activity, acyl groups converted into alkyl on transfer
Aspect: molecular function
Evidence codes: IBA biological aspect of ancestor; IEA electronic annotation

Genes annotated directly (2):
- LEU4 (2-isopropylmalate synthase): enables, IBA
- LEU42 (Leu42p): enables, IEA; IBA
